Disease: autosomal recessive congenital ichthyosis 4B
Species: Danio rerio
Database: Alliance of Genome Resources disease annotations
Description: An autosomal recessive congenital ichthyosis characterized by severe neonatal ichthyosis with bilateral ectropion and eclabium, flattened and rudimentary nose and ears, constricting bands around the extremities and frequently lethality during infancy that has material basis in homozygous or compound heterozygous mutation in the ABCA12 gene on chromosome 2q35.
Identifier: DOID:0060713
Synonyms: ARCI4B; congenital ichthyosis, autosomal recessive 4B (harlequin); harlequin baby syndrome; harlequin fetus; harlequin ichthyoses; harlequin ichthyosis
Parent terms: is a autosomal recessive congenital ichthyosis
Evidence codes: IEA electronic annotation

Associated genes (3):
- abca12 (ATP binding cassette subfamily A member 12): implicated via orthology, IEA based on ABCA12 (Hsa), Abca12 (Mmu)
- piga (phosphatidylinositol glycan anchor biosynthesis, class A): implicated via orthology, IEA based on Piga (Mmu)
- prss60.1 (serine protease 60.1): implicated via orthology, IEA based on Prss8 (Mmu)
